# autosomal recessive cerebral arteriopathy with subcortical infarcts and leukoencephalopathy 2

Organism: Saccharomyces cerevisiae S288C
Source: Alliance of Genome Resources disease annotations
Evidence codes: IEA electronic annotation

A CADASIL characterized by alopecia, spondylosis, and progressive motor dysfunction and dementia. Onset is usually in the second or third decade that has material basis in homozygous or compound heterozygous mutation in the HTRA1 gene on chromosome 10q26.

Associated genes (1):
- NMA111 (Nma111p): implicated via orthology, IEA based on HTRA1 (Hsa)

Identifier: DOID:0061228
Synonyms: CARASIL2; CARASIL syndrome 2; CEREBRAL AUTOSOMAL RECESSIVE ARTERIOPATHY WITH SUBCORTICAL INFARCTS AND LEUKOENCEPHALOPATHY; Cerebrovascular Disease with Thin Skin, Alopecia, and Disc Disease; Familial Young-Adult-Onset Arteriosclerotic Leukoencephalopathy with Alopecia and Lumbago without Arterial Hypertension; HTRA1-RELATED CEREBRAL SMALL VESSEL DISEASE
Parent terms: is a autosomal recessive disease; is a spinal disease; is a CADASIL; is a cerebral infarction; is a Leukoencephalopathies; is a alopecia
